Organism: Homo sapiens
Source: Enrichr library BioPlex 2017
Set type: proteins that physically interact with the named protein or belong to its complex
Resource: http://bioplex.hms.harvard.edu/

Genes (62):
AARS2 ACAD9 ACOT9 ACSF3 ACSS1 ALKBH7 ATPAF1 BCS1L CHDH CPS1 ECSIT GFM1 GFM2 GLS HARS2 HEMK1 HSPD1 IARS2 INTS1 IPO13 LARS2 LONP1 MARS2 MCCC1 MMADHC
MT-ND4 MT-ND5 MTIF2 NARS2 NDUFA12 NDUFA13 NDUFA7 NDUFA8 NDUFAF1 NDUFAF4 NDUFAF5 NDUFAF7 NDUFB11 NDUFB3 NDUFB5 NDUFB6 NDUFB7 NDUFB8 NDUFB9 NDUFC2 NDUFS3 NDUFS4 NDUFS6 NDUFS8 NDUFV1
NDUFV3 NNT PDK1 PDK3 PDP2 PDPR POLG PPOX PRORP SIRT3 TRMT2B VARS2

Gene list: NDUFS7
